Organism: Caenorhabditis elegans
Source: WormEnrichr library Coexpression Predicted GO Biological Process 2018
Set type: genes predicted for the term from their co-expression with genes already linked to it

Genes (200):
abi-1, acly-2, air-1, aka-1, ani-2, aptf-3, ari-1.4, asfl-1, atx-3, C04B4.2, C17G10.1, cas-2, cdc-25.1, cdc-48.1, cdt-2, cec-10, ced-3, cgh-1, chin-1, chl-1, cin-4, clk-2, coh-4, cpar-1, cpb-1,
cpb-3, cpg-1, cpna-3, cyb-2.1, cyb-2.2, cye-1, cyp-31A2, cyp-31A3, czw-1, daf-18, dagl-2, daz-1, dhhc-6, dna-2, drp-1, dvc-1, ect-2, edc-3, egg-4, egg-5, ego-1, eif-2A, elli-1, eri-1, erl-1,
exo-1, exo-3, F25G6.9, F26F2.7, F52B5.2, F52C6.3, fbf-1, fem-2, fem-3, fsn-1, gfat-2, gla-3, gld-1, gld-3, glh-2, glp-1, gon-14, gpd-1, gpd-4, hcp-1, hcp-4, him-17, him-3, him-6, hira-1,
hmg-12, hop-1, hpo-9, hpr-17, hrde-1, htp-1, htp-3, hxk-1, icp-1, ife-3, ifet-1, ima-1, ima-2, immt-2, ints-2, inx-14, inx-22, K12D12.5, kca-1, klp-19, let-99, lex-1, mans-4, marc-3, meg-1,
meg-2, meg-4, mes-1, mex-1, mex-5, mex-6, mre-11, mrp-4, mrp-7, msh-2, msh-6, mut-14, mut-7, nasp-2, natc-1, nfx-1, nish-1, nmy-2, nos-1, nos-3, npp-10, npp-14, npp-9, nse-1, nse-4,
ntl-2.2, oma-2, ooc-3, orc-1, par-3, pash-1, pgap-1, pgm-3, pie-1, plk-1, plk-2, pold-1, polh-1, pos-1, prg-1, ptr-2, puf-3, puf-5, puf-6, puf-8, pup-2, pzf-1, rad-51, ran-3, rbg-3,
rcor-1, rde-3, rga-3, rme-2, rnp-8, rpn-1, rpn-2, rpn-5, rpn-9, rpt-1, rtel-1, samp-1, scc-1, sdha-2, sep-1, snpc-1.2, spd-2, spd-5, spn-4, sqv-1, sqv-5, sqv-7, srdf-3, such-1, sun-1,
swah-1, szy-4, T12C9.7, tbc-2, tbcd-1, tbp-1, tdc-1, tdpt-1, uba-1, ufd-3, usip-1, usp-46, usp28, vha-7, wago-4, wee-1.3, wrn-1, xpf-1, Y57A10A.31, zif-1, zipt-7.1, ZK973.1, zwl-1, zyg-11, zyg-9

Set: regulation of centrosome cycle (GO:0046605)
